Organism: Homo sapiens
Source: miEAA, GO Annotations indirect mature

microRNAs (467):
hsa-let-7a-2-3p, hsa-let-7a-5p, hsa-let-7b-5p, hsa-let-7c-3p, hsa-let-7c-5p, hsa-let-7d-5p, hsa-let-7e-5p, hsa-let-7f-5p, hsa-let-7g-3p, hsa-let-7g-5p, hsa-let-7i-5p, hsa-miR-103b, hsa-miR-106a-5p, hsa-miR-106b-5p, hsa-miR-107, hsa-miR-10a-3p, hsa-miR-10a-5p, hsa-miR-10b-5p, hsa-miR-1207-5p, hsa-miR-122-5p, hsa-miR-1229-5p, hsa-miR-1233-5p, hsa-miR-1236-3p, hsa-miR-1237-5p, hsa-miR-1244,
hsa-miR-1245b-3p, hsa-miR-1248, hsa-miR-1252-3p, hsa-miR-1253, hsa-miR-1258, hsa-miR-125b-5p, hsa-miR-1262, hsa-miR-1277-5p, hsa-miR-1286, hsa-miR-1289, hsa-miR-1295a, hsa-miR-1296-3p, hsa-miR-1296-5p, hsa-miR-1297, hsa-miR-1304-5p, hsa-miR-130a-3p, hsa-miR-130a-5p, hsa-miR-130b-3p, hsa-miR-1321, hsa-miR-1343-3p, hsa-miR-136-5p, hsa-miR-137-3p, hsa-miR-141-3p, hsa-miR-142-3p, hsa-miR-142-5p,
hsa-miR-143-5p, hsa-miR-145-5p, hsa-miR-146b-5p, hsa-miR-148a-3p, hsa-miR-148b-3p, hsa-miR-149-5p, hsa-miR-151a-3p, hsa-miR-152-3p, hsa-miR-154-5p, hsa-miR-155-5p, hsa-miR-15a-3p, hsa-miR-15a-5p, hsa-miR-15b-5p, hsa-miR-16-1-3p, hsa-miR-16-5p, hsa-miR-17-3p, hsa-miR-17-5p, hsa-miR-181a-5p, hsa-miR-181b-5p, hsa-miR-181c-5p, hsa-miR-181d-5p, hsa-miR-183-3p, hsa-miR-183-5p, hsa-miR-185-5p, hsa-miR-186-5p,
hsa-miR-190a-3p, hsa-miR-193b-3p, hsa-miR-194-5p, hsa-miR-195-5p, hsa-miR-196a-5p, hsa-miR-196b-5p, hsa-miR-197-3p, hsa-miR-197-5p, hsa-miR-199a-5p, hsa-miR-199b-5p, hsa-miR-19a-3p, hsa-miR-19a-5p, hsa-miR-19b-1-5p, hsa-miR-19b-2-5p, hsa-miR-19b-3p, hsa-miR-200a-3p, hsa-miR-200c-3p, hsa-miR-202-3p, hsa-miR-204-5p, hsa-miR-2052, hsa-miR-2054, hsa-miR-20a-5p, hsa-miR-21-5p, hsa-miR-2110, hsa-miR-218-5p,
hsa-miR-219a-5p, hsa-miR-221-3p, hsa-miR-221-5p, hsa-miR-222-3p, hsa-miR-222-5p, hsa-miR-2277-5p, hsa-miR-2278, hsa-miR-23a-3p, hsa-miR-23b-3p, hsa-miR-23c, hsa-miR-24-3p, hsa-miR-2467-3p, hsa-miR-25-3p, hsa-miR-26a-5p, hsa-miR-26b-5p, hsa-miR-2909, hsa-miR-296-3p, hsa-miR-29a-5p, hsa-miR-29b-3p, hsa-miR-301a-3p, hsa-miR-301b-3p, hsa-miR-30a-3p, hsa-miR-30a-5p, hsa-miR-30b-5p, hsa-miR-30c-1-3p,
hsa-miR-30c-2-3p, hsa-miR-30c-5p, hsa-miR-30d-3p, hsa-miR-30d-5p, hsa-miR-30e-3p, hsa-miR-30e-5p, hsa-miR-31-5p, hsa-miR-3115, hsa-miR-3121-5p, hsa-miR-3128, hsa-miR-3132, hsa-miR-3133, hsa-miR-3135b, hsa-miR-3140-3p, hsa-miR-3143, hsa-miR-3148, hsa-miR-3149, hsa-miR-3150a-3p, hsa-miR-3158-3p, hsa-miR-3163, hsa-miR-3165, hsa-miR-3171, hsa-miR-3183, hsa-miR-3184-5p, hsa-miR-3191-5p,
hsa-miR-3194-3p, hsa-miR-3198, hsa-miR-3199, hsa-miR-32-5p, hsa-miR-320a-3p, hsa-miR-324-3p, hsa-miR-324-5p, hsa-miR-326, hsa-miR-330-5p, hsa-miR-331-3p, hsa-miR-335-3p, hsa-miR-335-5p, hsa-miR-33a-3p, hsa-miR-33a-5p, hsa-miR-33b-3p, hsa-miR-33b-5p, hsa-miR-340-5p, hsa-miR-342-5p, hsa-miR-34a-5p, hsa-miR-34c-5p, hsa-miR-3529-3p, hsa-miR-3606-5p, hsa-miR-3613-3p, hsa-miR-3613-5p, hsa-miR-3616-5p,
hsa-miR-3618, hsa-miR-363-3p, hsa-miR-3652, hsa-miR-3658, hsa-miR-365a-5p, hsa-miR-365b-5p, hsa-miR-3660, hsa-miR-3662, hsa-miR-3666, hsa-miR-3667-5p, hsa-miR-367-3p, hsa-miR-3678-3p, hsa-miR-3681-5p, hsa-miR-3688-3p, hsa-miR-3689d, hsa-miR-370-3p, hsa-miR-374a-5p, hsa-miR-376a-3p, hsa-miR-376b-3p, hsa-miR-383-3p, hsa-miR-3909, hsa-miR-3910, hsa-miR-3920, hsa-miR-3978, hsa-miR-409-3p,
hsa-miR-421, hsa-miR-423-3p, hsa-miR-423-5p, hsa-miR-424-5p, hsa-miR-4254, hsa-miR-4257, hsa-miR-4260, hsa-miR-4261, hsa-miR-4262, hsa-miR-4263, hsa-miR-4270, hsa-miR-4276, hsa-miR-4283, hsa-miR-4284, hsa-miR-4294, hsa-miR-4295, hsa-miR-4305, hsa-miR-4308, hsa-miR-4309, hsa-miR-431-5p, hsa-miR-4312, hsa-miR-4418, hsa-miR-4430, hsa-miR-4433b-3p, hsa-miR-4434,
hsa-miR-4441, hsa-miR-4445-5p, hsa-miR-4446-3p, hsa-miR-4450, hsa-miR-4458, hsa-miR-4476, hsa-miR-4477b, hsa-miR-4481, hsa-miR-4488, hsa-miR-4490, hsa-miR-449a, hsa-miR-449b-3p, hsa-miR-449b-5p, hsa-miR-4500, hsa-miR-4504, hsa-miR-450a-2-3p, hsa-miR-4510, hsa-miR-4516, hsa-miR-4517, hsa-miR-451a, hsa-miR-451b, hsa-miR-4524b-3p, hsa-miR-4526, hsa-miR-4528, hsa-miR-454-3p,
hsa-miR-4635, hsa-miR-4649-5p, hsa-miR-4664-5p, hsa-miR-4668-5p, hsa-miR-4670-3p, hsa-miR-4678, hsa-miR-4681, hsa-miR-4688, hsa-miR-4696, hsa-miR-4697-5p, hsa-miR-4701-3p, hsa-miR-4704-3p, hsa-miR-4704-5p, hsa-miR-4708-3p, hsa-miR-4709-5p, hsa-miR-4717-5p, hsa-miR-4720-3p, hsa-miR-4722-5p, hsa-miR-4723-3p, hsa-miR-4726-3p, hsa-miR-4727-3p, hsa-miR-4728-5p, hsa-miR-4738-3p, hsa-miR-4739, hsa-miR-4745-5p,
hsa-miR-4753-3p, hsa-miR-4756-5p, hsa-miR-4761-3p, hsa-miR-4763-3p, hsa-miR-4768-3p, hsa-miR-4768-5p, hsa-miR-4774-5p, hsa-miR-4775, hsa-miR-4782-3p, hsa-miR-4796-3p, hsa-miR-4804-3p, hsa-miR-484, hsa-miR-485-3p, hsa-miR-485-5p, hsa-miR-486-3p, hsa-miR-488-3p, hsa-miR-490-3p, hsa-miR-490-5p, hsa-miR-491-5p, hsa-miR-493-5p, hsa-miR-495-3p, hsa-miR-495-5p, hsa-miR-497-5p, hsa-miR-499a-5p, hsa-miR-5003-3p,
hsa-miR-5004-3p, hsa-miR-5011-5p, hsa-miR-503-5p, hsa-miR-504-3p, hsa-miR-505-3p, hsa-miR-506-5p, hsa-miR-508-3p, hsa-miR-5088-5p, hsa-miR-509-3-5p, hsa-miR-509-5p, hsa-miR-5090, hsa-miR-513b-3p, hsa-miR-517-5p, hsa-miR-518a-3p, hsa-miR-518b, hsa-miR-518c-3p, hsa-miR-518c-5p, hsa-miR-518d-3p, hsa-miR-518f-3p, hsa-miR-5190, hsa-miR-5197-5p, hsa-miR-520g-3p, hsa-miR-520h, hsa-miR-526b-3p, hsa-miR-539-3p,
hsa-miR-541-5p, hsa-miR-543, hsa-miR-548ac, hsa-miR-548ae-3p, hsa-miR-548ah-3p, hsa-miR-548aj-3p, hsa-miR-548am-3p, hsa-miR-548ao-5p, hsa-miR-548aq-3p, hsa-miR-548ar-3p, hsa-miR-548au-3p, hsa-miR-548ax, hsa-miR-548az-5p, hsa-miR-548bb-3p, hsa-miR-548d-3p, hsa-miR-548e-5p, hsa-miR-548h-3p, hsa-miR-548j-3p, hsa-miR-548m, hsa-miR-548o-3p, hsa-miR-548t-5p, hsa-miR-548x-3p, hsa-miR-548z, hsa-miR-549a-3p, hsa-miR-551b-5p,
hsa-miR-5572, hsa-miR-5583-3p, hsa-miR-5590-3p, hsa-miR-568, hsa-miR-5681a, hsa-miR-5681b, hsa-miR-5684, hsa-miR-5691, hsa-miR-5693, hsa-miR-5698, hsa-miR-570-3p, hsa-miR-5702, hsa-miR-5703, hsa-miR-5704, hsa-miR-571, hsa-miR-573, hsa-miR-576-5p, hsa-miR-591, hsa-miR-605-3p, hsa-miR-6127, hsa-miR-6129, hsa-miR-6130, hsa-miR-6133, hsa-miR-615-3p, hsa-miR-627-3p,
hsa-miR-629-3p, hsa-miR-633, hsa-miR-642a-3p, hsa-miR-642b-3p, hsa-miR-648, hsa-miR-6499-3p, hsa-miR-6501-3p, hsa-miR-6502-3p, hsa-miR-651-3p, hsa-miR-6515-3p, hsa-miR-6515-5p, hsa-miR-6719-3p, hsa-miR-6721-5p, hsa-miR-6729-5p, hsa-miR-6730-3p, hsa-miR-6730-5p, hsa-miR-6731-5p, hsa-miR-6736-5p, hsa-miR-6743-5p, hsa-miR-6754-5p, hsa-miR-6758-5p, hsa-miR-6760-5p, hsa-miR-6763-5p, hsa-miR-6764-3p, hsa-miR-6766-3p,
hsa-miR-6769b-3p, hsa-miR-6775-5p, hsa-miR-6778-5p, hsa-miR-6783-3p, hsa-miR-6788-5p, hsa-miR-6792-5p, hsa-miR-6801-3p, hsa-miR-6804-5p, hsa-miR-6805-3p, hsa-miR-6805-5p, hsa-miR-6809-3p, hsa-miR-6809-5p, hsa-miR-6810-3p, hsa-miR-6810-5p, hsa-miR-6824-3p, hsa-miR-6830-3p, hsa-miR-6833-3p, hsa-miR-6838-5p, hsa-miR-6847-5p, hsa-miR-6849-5p, hsa-miR-6851-5p, hsa-miR-6852-3p, hsa-miR-6854-5p, hsa-miR-6856-3p, hsa-miR-6856-5p,
hsa-miR-6857-5p, hsa-miR-6868-3p, hsa-miR-6868-5p, hsa-miR-6869-5p, hsa-miR-6873-5p, hsa-miR-6876-5p, hsa-miR-6878-5p, hsa-miR-6880-5p, hsa-miR-6888-5p, hsa-miR-7-5p, hsa-miR-7106-5p, hsa-miR-7111-3p, hsa-miR-7112-3p, hsa-miR-7112-5p, hsa-miR-7159-5p, hsa-miR-744-3p, hsa-miR-744-5p, hsa-miR-760, hsa-miR-765, hsa-miR-766-5p, hsa-miR-7844-5p, hsa-miR-7847-3p, hsa-miR-7848-3p, hsa-miR-8052, hsa-miR-8057,
hsa-miR-8063, hsa-miR-8071, hsa-miR-8073, hsa-miR-8085, hsa-miR-873-5p, hsa-miR-877-3p, hsa-miR-877-5p, hsa-miR-891a-3p, hsa-miR-892c-5p, hsa-miR-92a-3p, hsa-miR-92b-3p, hsa-miR-93-5p, hsa-miR-940, hsa-miR-98-5p, hsa-miR-99a-3p, hsa-miR-99a-5p, hsa-miR-99b-3p

microRNA set: stem cell differentiation (GO:0048863)
